MP_ABNORMAL_CD8_POSITIVE_ALPHA_BETA_INTRAEPITHELIAL_T_CELL_MORPHOLOGY
Mus musculus, MSigDB 2026.2.Mm, Mammalian Phenotype Ontology

any structural anomaly of a CD8-positive, alpha-beta T cell of the columnar epithelia such as in the gastrointestinal tract; intraepithelial T cells often have distinct developmental pathways and activation requirements

Exact source: MP:0008401

Members (7):
Rorc, Ccr6, Pigr, Ighm, Btnl1, Il2, Abcb1a
